MASOPROCOL
Homo sapiens, Harmonizome dataset DGIdb Drug Targets 2026

Link: https://dgidb.org/results?searchType=drug&searchTerms=MASOPROCOL
Set type: drug
Association: protein-drug associations by data aggregation and curation
Measurement: association by data aggregation

Genes (47):
TTR, AFP, GLA, GFAP, ALOX5, HSPA4, PLAU, MAPK10, TRPV1, IGF1R, CSF2, BCL2, HSP90AB1, TNF, ERBB2, ALOX15B, ALOX15, THPO, WRN, NFKB1, RGS4, MPHOSPH8, HSP90AA1, POLH, RECQL,
POLB, CBX1, FEN1, POLI, HPGD, ESR1, ATXN2, POLK, KDM4E, ALDH1A1, HSD17B10, CYP2C9, AR, MAPT, KDM4A, TP53, CYP2C19, GMNN, VDR, CYP2D6, EHMT2, CYP3A4
